Organism: Drosophila melanogaster
Source: FlyEnrichr library GO Molecular Function 2018
Set type: genes annotated to a Gene Ontology molecular function

Genes (9):
NC2alpha, NC2beta, Taf1, Taf12, Taf2, Tbp, TfIIA-L, TfIIA-S, TfIIA-S-2

Gene list: RNA polymerase II transcription factor activity, TBP-class protein binding, involved in preinitiation complex assembly (GO:0001129)
